SLC35F5 (Homo sapiens): relations recorded in curated interaction databases

SLC35F5 interacts with AVPR1B (BioGRID) [PMID 33961781]; AVPR2 (BioGRID) [PMID 33961781]; C3AR1 (IntAct/BioGRID) [PMID 28514442, 33961781]; C3orf52 (BioGRID) [PMID 33961781]; C5AR1 (BioGRID) [PMID 33961781]; CTLA4 (BioGRID) [PMID 33961781]; CX3CL1 (BioGRID) [PMID 33961781]; CXCR4 (BioGRID) [PMID 33961781]; GINM1 (IntAct/BioGRID) [PMID 28514442]; HNRNPL (BioGRID) [PMID 28611215]; IL17RB (IntAct/BioGRID) [PMID 28514442, 33961781]; ITGB1BP1 (IntAct/BioGRID) [PMID 23414517]; KCNA2 (BioGRID) [PMID 33961781]; KCNE3 (BioGRID) [PMID 33961781]; MANSC1 (IntAct/BioGRID) [PMID 28514442, 33961781]; NEDD8-MDP1 (BioGRID) [PMID 33961781]; NIPAL1 (BioGRID) [PMID 33961781]; PLCL2 (IntAct/BioGRID) [PMID 27173435]; SHOC2 (IntAct/BioGRID) [PMID 27173435]; SLC22A9 (IntAct/BioGRID) [PMID 28514442, 33961781]; SPINT2 (IntAct/BioGRID) [PMID 26186194, 28514442, 33961781]; TMEM74 (BioGRID) [PMID 33961781]; TTYH1 (BioGRID) [PMID 33961781]; YIPF3 (IntAct/BioGRID) [PMID 28514442, 33961781].